Set: hsa-miR-1208
Species: Homo sapiens
Database: Harmonizome dataset TargetScan Predicted Conserved microRNA Targets
Description: microRNA 1208. microRNAs (miRNAs) are short (20-24 nt) non-coding RNAs that are involved in post-transcriptional regulation of gene expression in multicellular organisms by affecting both the stability and translation of mRNAs. miRNAs are transcribed by RNA polymerase II as part of capped and polyadenylated primary transcripts (pri-miRNAs) that can be either protein-coding or non-coding. The primary transcript is cleaved by the Drosha ribonuclease III enzyme to produce an approximately 70-nt stem-loop precursor miRNA (pre-miRNA), which is further cleaved by the cytoplasmic Dicer ribonuclease to generate the mature miRNA and antisense miRNA star (miRNA*) products. The mature miRNA is incorporated into a RNA-induced silencing complex (RISC), which recognizes target mRNAs through imperfect base pairing with the miRNA and most commonly results in translational inhibition or destabilization of the target mRNA. The RefSeq represents the predicted microRNA stem-loop. [provided by RefSeq, Sep 2009] (NCBI Entrez Gene Database, 100302281)
Link: http://www.targetscan.org/cgi-bin/targetscan/vert_70/targetscan.cgi?mirg=hsa-miR-1208
Set type: microRNA
Association: target gene-microRNA associations predicted using conserved miRNA seed sequences
Measurement: association by computational motif search

Genes (317):
RGMB, FUBP1, NFAT5, KCNB2, PDIK1L, ST8SIA2, DR1, RRAGD, GPM6B, AP1G1, TCEAL7, TMPRSS2, ARMCX1, STC1, ADAM12, TLE4, EIF2S2, TBCK, SRSF3, MREG, INPP5B, ICE2, AFAP1L2, HMBOX1, NAV3,
PRDM13, ARMC8, NEDD4L, BEND6, PDIA6, TMEM218, SMURF1, GPAT4, GATAD2B, SUPT6H, STAC, TGFB2, LSAMP, SCD5, AFF3, BCL7B, KPNA3, IREB2, NPNT, LDHA, SLC24A3, ABHD2, FRMD4A, PDIA3, TLL2,
ADO, SIPA1L2, FAM216B, HERPUD2, IRS2, PLCXD3, DIPK1A, MYT1L, LINC03122, SRC, INPP5K, BCL11A, ARHGAP17, METAP2, BTBD3, ITGB1BP1, NEUROD6, SYPL2, ATXN1, RELN, ABL2, PPP1R10, FZD5, XYLT1, CUX2,
GNPNAT1, ROBO2, ERC2, IGF2BP2, PAQR9, ZNF629, CCDC178, RAPGEF5, SNX6, REXO1, HOXC13, PKHD1, ANO8, DBNL, TRIM66, HOXA3, HCAR3, GPR6, TRAPPC6B, PRKAR1A, MYCBP2, ARHGAP23, ARHGEF9, FOXP2, EEF1AKMT2,
CHRM5, SLC39A10, NMNAT2, CBX3, MIER1, PTCH1, SLC8A3, PRDM1, ZDHHC20, CAVIN4, GPR137, TMEM170B, OCRL, DAAM1, ZSCAN20, TMBIM6, TMEM64, LDLRAD4, CYBRD1, CALM3, FKBP5, RAB10, PITX2, PLXNA4, PTPRT,
MED31, TRIM52, ZZZ3, C9orf72, YY1, CPEB2, TCEAL1, GAP43, STAU1, GPR180, PCDH19, CASR, TREML2, BCLAF3, STAG2, PLAGL2, KCTD8, RHOQ, THBD, REV1, FAT3, E2F3, CAMK2D, FCHSD2, WWP1,
MR1, PTCHD1, CYRIA, NFYB, INTS6, STRN3, NDC1, PDE3A, TRA2B, OPA1, DDX5, HAPSTR1, COPS2, LDLRAD3, ELOVL4, UBE3A, CNOT11, MTDH, LRRN3, ZEB1, POU2F1, ZNF423, BBC3, UBE2J1, SLC9A6,
RCHY1, SERBP1, WDFY3, IPO8, RAP1B, KCTD15, MAPK6, CYB5B, KLF13, ATXN10, SLC35D1, ARX, SYNPO2, CD164, UBQLN1, SCN1A, AGO1, ACSL3, CHRDL1, HUWE1, ORC2, FGD4, FBXO40, SELENOS, FOXO3,
SLC30A8, PPP2R2A, CLK3, ITPR2, HDAC4, RBM33, CSNK1G1, KDM5B, SEZ6L, GNAI3, SPRED2, OLA1, FAM131A, FGF13, GRIN3A, MBLAC2, AMER1, COG5, JPH4, PCBP2, MTCH2, PHF21A, BDNF, LCORL, COL5A1,
TUBB, OXR1, BEAN1, SRSF2, PPM1H, ZBTB38, MYLK3, EPHB4, NETO1, RAP1GDS1, EPB41L1, AEBP2, CREBZF, KPNA1, MNT, SP3, PDK2, GINS4, RAB8B, ZNF678, BAGE2, ZNF449, GSTM3, EIF4E, BAGE3,
OSBPL8, DCX, RORA, RCOR1, ABHD5, ZFHX4, CACNA2D2, THRB, PRKCE, SOX11, ARL4A, RASSF8, TENT5C, ZNF507, TAB3, TNRC6B, LPP, HIC2, PRTG, FRS2, ETNK1, ONECUT2, SH3PXD2B, CRKL, RAB2A,
QSER1, NIPAL3, PAPPA, DAAM2, MBNL3, GABBR2, FLVCR1, RAB14, TFRC, ZNHIT6, UBE2Z, AGPS, RBBP4, DNAL1, LYPD6, NUS1, RUNX1, DIPK2B, CANX, LCOR, SYT14, SETD7, NFIA, MOB3B, ENTPD7,
SHANK2, C11orf87, INO80D, IL17RD, STRN, HNRNPA3, CPEB4, ARFGEF3, SPRY3, ACVR2B, SLC1A2, CREB5, HOOK3, CNP, TSHZ2, ELFN2, ZNF81
